Phenotype: segment border muscle cell
Species: Drosophila melanogaster
Database: FlyBase phenotype annotations (phenotypic class, or the anatomical structure affected)
Description: Any muscle cell (FBbt:00005074) that is part of some segment border muscle (FBbt:00058316).
Identifier: FBbt:00000483
Synonyms: SBM muscle cell
Parent terms: is a lateral transverse muscle cell; part of segment border muscle
Child terms with annotated genes: mesothoracic segment border muscle cell (1); metathoracic segment border muscle cell (1); A1-7 segment border muscle cell (6)

Genes whose perturbation gives this phenotype (15):
- Six4 (Six4): Six4<289> PMID:16595131
- mTor (mechanistic Target of rapamycin): mTor<2L1>
- Dr (Drop): Dr<Δ68> PMID:10610031
- rho (rhomboid): rho<ve-1> (ectopic) PMID:14550529
- aop (anterior open): aop<yan-1> PMID:14550529
- pyr (pyramus): pyr<18> PMID:19515694
- N (Notch): N<55e11> (precursor) PMID:9716535
- tin (tinman): tin<unspecified> PMID:9716535
- numb (numb): numb<1> PMID:9716535
- tub (tube): tub<R5.6> PMID:9676200
- ths (thisbe): ths<759> PMID:19515694
- Delta (delta): Delta<RevF10> (precursor) PMID:9716535
- Akt (Akt kinase): Akt<9>
- kon (kon-tiki): kon<F2-5> PMID:18039972
- slou (slouch): slou<286> PMID:10498687

Further genes annotated to more specific terms (5):
- if (inflated)
- insc (inscuteable)
- mys (myospheroid)
- org-1 (optomotor-blind-related-gene-1)
- Tig (Tiggrin)
